positive regulation of phospholipid transport
Macaca mulatta, Gene Ontology annotations

Any process that activates or increases the frequency, rate or extent of phospholipid transport.

Identifier: GO:2001140
Parent terms: is a positive regulation of lipid transport; is a regulation of phospholipid transport
Regulates: positively regulates phospholipid transport
Child terms with annotated genes: positive regulation of phospholipid translocation (4); positive regulation of phospholipid efflux (3)
Aspect: biological process
Evidence codes: IEA electronic annotation

Genes annotated directly: involved in, IEA (6):
- ABCA3 (ATP binding cassette subfamily A member 3)
- ABCB4 (ATP binding cassette subfamily B member 4)
- CETP (cholesteryl ester transfer protein)
- PITPNM2 (phosphatidylinositol transfer protein membrane associated 2)
- PRELID1 (PRELI domain containing 1)
- TRIAP1 (TP53 regulated inhibitor of apoptosis 1)

Further genes annotated to more specific terms (5):
- APOA1 (apolipoprotein A1)
- APOE (apolipoprotein E)
- ATP8A2 (ATPase phospholipid transporting 8A2)
- CDC50A (cell division cycle 50 P4-ATPase accessory subunit A)
- FASLG (Fas ligand)
